Organism: Homo sapiens
Source: Enrichr library PFOCR Pathways 2023
Set type: genes read from a pathway figure of a published paper
Resource: https://pfocr.wikipathways.org/

Genes (13):
CDH2 DLL4 FGFR1 HIF1A MMP2 MMP9 NGF NOTCH3 NOX4 PDGFRB SMAD4 SRC TIE1

Gene set: PMC6425710 F1
Study: PMC6425710
